vitamin B6 metabolic process
Mus musculus, Gene Ontology annotations

The chemical reactions and pathways involving any of the vitamin B6 compounds: pyridoxal, pyridoxamine and pyridoxine and the active form, pyridoxal phosphate.

Identifier: GO:0042816
Synonyms: vitamin B6 metabolism
Parent terms: is a vitamin metabolic process; is a pyridine-containing compound metabolic process
Child terms with annotated genes: pyridoxine metabolic process (1); vitamin B6 biosynthetic process (2); vitamin B6 catabolic process (1); pyridoxal 5'-phosphate metabolic process (4)
Aspect: biological process
Evidence codes: IBA biological aspect of ancestor; IDA direct assay; IEA electronic annotation; IMP mutant phenotype; ISO sequence orthology

Genes annotated directly (3):
- Pdxk (pyridoxal (pyridoxine, vitamin B6) kinase): involved in, IMP PMID:31935373; IDA PMID:33318193; IEA; ISO PMID:238769
- Pnpo (pyridoxine 5'-phosphate oxidase): involved in, IMP PMID:31935373
- Plpbp (pyridoxal phosphate binding protein): involved in, IBA

Further genes annotated to more specific terms (2):
- Alpl (alkaline phosphatase, liver/bone/kidney)
- Pdxp (pyridoxal (pyridoxine, vitamin B6) phosphatase)
